Rhabdomys pumilio: curated Gene Ontology annotations
Source: UniProt-GOA
Evidence codes: ISS sequence or structural similarity

cytochrome-c oxidase activity (molecular function, GO:0004129)
- MT-CO2 (Cytochrome c oxidase subunit 2): enables, ISS; contributes to, ISS

mitochondrial inner membrane (cellular component, GO:0005743)
- MT-CO2: located in, ISS

respiratory chain complex IV (cellular component, GO:0045277)
- MT-CO2: part of, ISS
